# MXD3 (MAX dimerization protein 3) (part 1 of 2)

Organism: Homo sapiens
Source: TFLink, small- and large-scale evidence

Targets (7744):
AAAS AAGAB AAMDC AARS2 AARSD1 AASDH AASDHPPT AASS AATF ABAT ABCA1 ABCA3 ABCA5 ABCB10 ABCB4 ABCB6 ABCB7 ABCB9 ABCC10 ABCC11 ABCC4 ABCC5 ABCC6 ABCD1 ABCD3
ABCD4 ABCE1 ABCF1 ABCF2 ABCF3 ABCG2 ABHD10 ABHD11 ABHD12 ABHD13 ABHD14A ABHD14A-ACY1 ABHD14B ABHD15 ABHD17B ABHD18 ABHD4 ABHD5 ABHD8 ABI1 ABITRAM ABL1 ABL2 ABR ABRAXAS2
ABT1 ABTB3 ACAA1 ACACA ACACB ACAD11 ACAD9 ACADM ACADS ACADVL ACAP2 ACAT1 ACBD3 ACBD4 ACBD5 ACBD7 ACD ACER2 ACIN1 ACKR2 ACOT1 ACOT13 ACOT7 ACOT8 ACOT9
ACOX3 ACP1 ACP2 ACSF2 ACSF3 ACSL1 ACSL3 ACSL6 ACSS2 ACSS3 ACTG1 ACTL6B ACTN1 ACTN4 ACTR3 ACTR3C ACTR5 ACTR8 ACVR1 ACVR1C ACVR2A ACVR2B ACY1 ACYP2 ADAM15
ADAM22 ADAM9 ADAMTS17 ADAMTS6 ADAP1 ADAP2 ADAR ADAT1 ADAT2 ADAT3 ADCK2 ADCK5 ADCY7 ADCY9 ADD1 ADD3 ADGRA3 ADGRB3 ADGRE3 ADGRF3 ADGRG6 ADHFE1 ADIPOR1 ADIPOR2 ADISSP
ADK ADM ADNP ADPGK ADPRHL1 ADPRM ADPRS ADRA1A ADRA1D ADRA2C ADRB1 ADSL ADSS1 AEBP2 AEN AFDN AFF1 AFF4 AFG1L AFG2A AFG2B AFG3L2 AFMID AFTPH AGA
AGAP1 AGAP3 AGBL2 AGBL5 AGFG1 AGFG2 AGGF1 AGK AGL AGMAT AGO2 AGPAT1 AGPAT3 AGPS AGT AGTPBP1 AGTRAP AGXT AHCTF1 AHCY AHCYL1 AHCYL2 AHDC1 AHI1 AHNAK
AHR AHSA1 AHSA2P AHSG AIDA AIF1L AIFM1 AIFM2 AIG1 AIMP2 AIRIM AJUBA AK1 AK2 AK3 AK6 AK9 AKAIN1 AKAP1 AKAP10 AKAP11 AKAP13 AKAP19 AKAP3 AKAP7
AKAP8 AKAP8L AKAP9 AKIP1 AKIRIN1 AKIRIN2 AKR1A1 AKT1S1 AKTIP ALAS1 ALCAM ALDH18A1 ALDH1B1 ALDH2 ALDH3A2 ALDH6A1 ALDH7A1 ALDH9A1 ALDOA ALDOC ALG1 ALG10B ALG11 ALG13 ALG14
ALG2 ALG3 ALG5 ALG6 ALG8 ALG9 ALKAL1 ALKAL2 ALKBH1 ALKBH2 ALKBH3 ALKBH4 ALKBH6 ALKBH7 ALKBH8 ALOX12B ALOX15 ALYREF AMACR AMBP AMBRA1 AMD1 AMDHD1 AMDHD2 AMER3
AMIGO1 AMMECR1 AMMECR1L AMOTL2 AMPD2 ANAPC1 ANAPC10 ANAPC11 ANAPC13 ANAPC15 ANAPC16 ANAPC2 ANAPC4 ANAPC5 ANAPC7 ANG ANGEL1 ANGPTL2 ANGPTL8 ANKAR ANKDD1B ANKEF1 ANKHD1 ANKLE2 ANKMY1
ANKMY2 ANKRA2 ANKRD11 ANKRD12 ANKRD13C-DT ANKRD13D ANKRD16 ANKRD17 ANKRD18A ANKRD18B ANKRD20A4P ANKRD23 ANKRD24 ANKRD26 ANKRD28 ANKRD31 ANKRD34A ANKRD36 ANKRD36B ANKRD36C ANKRD37 ANKRD39 ANKRD40 ANKRD44 ANKRD46
ANKRD50 ANKRD52 ANKRD54 ANKRD63 ANKRD65 ANKRD9 ANKS1A ANKS1B ANKS3 ANKS4B ANKS6 ANLN ANO10 ANO3 ANO7 ANP32A ANP32B ANP32E ANPEP ANTXR2 ANXA2 ANXA2R ANXA3 ANXA4 ANXA7
ANXA9 AOPEP AOX1 AP1AR AP1B1 AP1M1 AP1S3 AP2B1 AP2M1 AP3B1 AP3B2 AP3D1 AP3M1 AP3M2 AP3S1 AP3S2 AP4B1 AP4M1 AP4S1 AP5M1 AP5Z1 APAF1 APBB2 APC APC2
APEH APEX1 APEX2 APH1B API5 APIP APLF APLP2 APMAP APOB APOL2 APOLD1 APOOL APPBP2 APPL1 APPL2 APRT APTX ARAP1 ARB2A ARC AREL1 ARF3 ARF4 ARF5
ARF6 ARFGAP1 ARFGAP2 ARFGAP3 ARFGEF1 ARFGEF2 ARFIP2 ARFRP1 ARGLU1 ARHGAP1 ARHGAP11B ARHGAP12 ARHGAP17 ARHGAP18 ARHGAP22 ARHGAP26 ARHGAP27 ARHGAP4 ARHGAP44 ARHGAP45 ARHGAP5 ARHGDIA ARHGEF1 ARHGEF17 ARHGEF18
ARHGEF19 ARHGEF3 ARHGEF37 ARHGEF39 ARHGEF7 ARID1A ARID1B ARID2 ARID3A ARID3B ARID4A ARID4B ARID5B ARIH1 ARIH2 ARK2N ARL1 ARL14EP ARL16 ARL2BP ARL3 ARL4A ARL4D ARL5A ARL6IP1
ARL6IP4 ARL8B ARMC1 ARMC10 ARMC2 ARMC6 ARMC8 ARMH1 ARMH3 ARMH4 ARNT2 ARPC1A ARPC1B ARPC5 ARPC5L ARPP19 ARRB1 ARRB2 ARRDC1 ARRDC2 ARRDC3 ARRDC4 ARSA ARSG ARSK
ARSL ART4 ART5 ARVCF ARX ASAH1 ASAH2B ASAP1 ASB1 ASB13 ASB3 ASB6 ASB7 ASB8 ASB9 ASCC1 ASCC3 ASDURF ASF1B ASGR1 ASH1L ASL ASMTL ASNS ASNSD1
ASPH ASPHD1 ASPNAT ASPSCR1 ASRGL1 ASTE1 ASTN2 ASXL1 ASXL3 ATAD2 ATAD2B ATAD3A ATAD3B ATAD5 ATAT1 ATF1 ATF3 ATF4 ATF7 ATF7-NPFF ATF7IP ATF7IP2 ATG10 ATG12 ATG13
ATG14 ATG16L1 ATG16L2 ATG2A ATG3 ATG4B ATG4C ATG5 ATG7 ATIC ATL2 ATM ATMIN ATN1 ATOH8 ATOSB ATOX1 ATP10B ATP10D ATP11B ATP11C ATP13A1 ATP13A3 ATP13A4 ATP1A1
ATP23 ATP2B1 ATP2C1 ATP5F1A ATP5F1B ATP5F1C ATP5F1E ATP5IF1 ATP5MC2 ATP5ME ATP5MF ATP5MF-PTCD1 ATP5MG ATP5MJ ATP5MK ATP5PD ATP5PO ATP6AP1 ATP6V0A1 ATP6V0A2 ATP6V0B ATP6V0D1 ATP6V0E1 ATP6V1A ATP6V1B2
ATP6V1C1 ATP6V1C2 ATP6V1G1 ATP6V1G2 ATP6V1G2-DDX39B ATP6V1H ATP7A ATP7B ATP8A1 ATP8B3 ATP9B ATPAF2 ATPSCKMT ATR ATRIP ATRN ATRX ATXN10 ATXN1L ATXN2 ATXN2L ATXN3 ATXN7 ATXN7L3 ATXN7L3B
AUNIP AUP1 AURKAIP1 AVL9 AVPI1 AXIN1 AXIN2 AZI2 AZIN1 AZIN2 B3GALNT2 B3GAT3 B3GLCT B3GNT2 B3GNT3 B3GNT4 B4GALNT1 B4GALT2 B4GALT3 B4GALT6 B4GALT7 B9D1 BABAM1 BACE1 BACH1
BAG2 BAG4 BAG5 BAIAP2 BAIAP2L1 BAIAP3 BANF1 BAP1 BAP18 BARD1 BARHL1 BAX BAZ1B BAZ2A BAZ2B BBLN BBOF1 BBS1 BBS12 BBS2 BBS4 BBS9 BBX BCAP31 BCAS1
BCAT1 BCAT2 BCCIP BCDIN3D BCKDHA BCKDHB BCKDK BCL10 BCL2L1 BCL2L11 BCL2L12 BCL2L14 BCL2L2 BCL6 BCL6B BCL7B BCL7C BCL9 BCLAF1 BCORL1 BCR BDH1 BECN1 BEND3 BEND6
BEND7 BET1 BET1L BFSP1 BHLHE40 BHLHE41 BICD1 BICD2 BICDL1 BICRAL BIN1 BIRC3 BIRC5 BIRC6 BLM BLOC1S1 BLOC1S2 BLOC1S3 BLOC1S5 BLOC1S5-TXNDC5 BLTP1 BLTP2 BLVRA BMI1 BMP1
BMP4 BMP8B BMPR1A BMS1 BNIP2 BNIP3 BNIP3L BOD1L1 BOK BOLA1 BOLA3 BOP1 BORA BORCS5 BORCS8 BPGM BPHL BRAF BRAT1 BRCA1 BRCC3 BRD10 BRD2 BRD3 BRD4
BRD7 BRD8 BRD9 BRF1 BRF2 BRI3 BRIX1 BRK1 BRME1 BROX BRSK2 BRWD1 BSCL2 BSDC1 BSG BSN BST2 BSX BTAF1 BTBD1 BTBD19 BTBD2 BTBD3 BTBD7 BTBD9
BTF3 BTF3L4 BTG1 BTG2 BTG3 BTRC BUB1 BUB1B BUB3 BUD13 BUD23 BUD31 BYSL BZW1 BZW2 C10orf143 C11orf68 C11orf91 C11orf97 C12orf43 C12orf56 C12orf60 C12orf76 C14orf119 C14orf93
C15orf40 C15orf61 C17orf100 C17orf67 C17orf75 C18orf21 C18orf32 C18orf54 C19orf12 C19orf38 C19orf44 C19orf47 C19orf48P C19orf53 C19orf73 C1D C1GALT1 C1GALT1C1L C1orf116 C1orf198 C1orf35 C1orf50 C1orf53 C1orf74 C1QBP
C1QTNF6 C1QTNF8 C1RL C1S C2 C21orf91 C2CD3 C2CD4A C2CD5 C2orf42 C2orf68 C2orf69 C2orf72 C2orf76 C2orf81 C3 C3orf38 C3orf52 C4orf33 C4orf36 C4orf46 C5orf15 C5orf22 C5orf24 C5orf34
C5orf63 C6orf120 C6orf132 C6orf136 C6orf141 C6orf47 C6orf52 C6orf62 C6orf89 C7orf25 C8G C8orf44 C8orf82 C8orf88 C9 C9orf40 C9orf43 C9orf72 C9orf78 C9orf85 CA11 CA13 CA14 CAAP1 CAB39
CABIN1 CABLES1 CABLES2 CACNA1C CACNA1G CACNB3 CACNG2 CACNG6 CACTIN CACUL1 CACYBP CAD CADM1 CADM2 CADPS2 CAGE1 CALB1 CALB2 CALCOCO1 CALCOCO2 CALD1 CALM1 CALM2 CALM3 CALR
CALR3 CAMK2B CAMK2D CAMK2G CAMK2N1 CAMKK1 CAMKK2 CAMKMT CAMLG CAMSAP1 CAMSAP2 CAMTA1 CAMTA2 CAND1 CANT1 CANX CAP2 CAPN1 CAPN10 CAPN15 CAPN2 CAPN7 CAPNS1 CAPRIN1 CAPRIN2
CAPZA2 CAPZB CARD14 CARD19 CARD8 CARINH CARMIL1 CARMIL2 CARMIL3 CARNMT1 CARS1 CARS2 CASC3 CASD1 CASKIN2 CASP8 CASP9 CASTOR1 CASTOR2 CASTOR3P CASZ1 CAT CATSPERD CATSPERG CBFA2T2
CBFB CBR1 CBX1 CBX2 CBX3 CBX4 CBX5 CBX6 CC2D1A CC2D1B CC2D2B CCAR1 CCAR2 CCDC102B CCDC106 CCDC107 CCDC110 CCDC112 CCDC117 CCDC12 CCDC120 CCDC121 CCDC122 CCDC124 CCDC125
CCDC126 CCDC13 CCDC137 CCDC138 CCDC15 CCDC150 CCDC157 CCDC159 CCDC167 CCDC170 CCDC171 CCDC174 CCDC18 CCDC183 CCDC186 CCDC191 CCDC192 CCDC22 CCDC25 CCDC28A CCDC28A-AS1 CCDC32 CCDC34 CCDC38 CCDC39
CCDC40 CCDC43 CCDC51 CCDC57 CCDC6 CCDC61 CCDC63 CCDC66 CCDC68 CCDC7 CCDC71 CCDC71L CCDC82 CCDC83 CCDC85A CCDC86 CCDC87 CCDC88A CCDC88C CCDC90B CCDC91 CCDC92 CCDC97 CCDC9B CCHCR1
CCL15 CCL15-CCL14 CCM2L CCN1 CCN2 CCNB1 CCNB1IP1 CCNC CCND1 CCND3 CCNDBP1 CCNE2 CCNG2 CCNI CCNK CCNL1 CCNL2 CCNP CCNQ CCNT2 CCPG1 CCR10 CCS CCT2 CCT3
CCT4 CCT5 CCT6A CCZ1 CCZ1B CD164 CD24 CD247 CD274 CD276 CD2BP2 CD320 CD37 CD44 CD55 CD58 CD59 CD63 CD72 CD8A CDC123 CDC14A CDC16 CDC20 CDC23
CDC25A CDC25B CDC25C CDC26 CDC27 CDC37L1 CDC40 CDC42BPA CDC42EP2 CDC42EP4 CDC42SE1 CDC50A CDC6 CDCA2 CDCA4 CDCA5 CDCA7 CDCA7L CDH23 CDH24 CDH3 CDHR2 CDIN1 CDIP1 CDIPT
CDK1 CDK11A CDK12 CDK13 CDK2AP1 CDK3 CDK4 CDK5RAP1 CDK5RAP3 CDK6 CDK8 CDKAL1 CDKL3 CDKN1A CDKN1C CDKN2A CDKN2AIP CDKN2C CDKN2D CDNF CDO1 CDON CDR2 CDS1 CDS2
CDT1 CDV3 CDYL CEBPA CEBPB CEBPG CEBPZ CELF4 CELSR1 CELSR3 CENATAC CENPA CENPB CENPC CENPE CENPH CENPK CENPM CENPN CENPO CENPQ CENPS CENPS-CORT CENPT CENPU
CENPW CENPX CEP112 CEP120 CEP131 CEP135 CEP15 CEP164 CEP170 CEP19 CEP192 CEP20 CEP290 CEP295 CEP350 CEP43 CEP55 CEP57 CEP57L1 CEP63 CEP68 CEP70 CEP76 CEP83 CEP89
CEP95 CEP97 CEPT1 CERK CERS2 CERS4 CERS5 CERS6 CERT1 CES2 CES5A CETN2 CETN3 CFAP119 CFAP184 CFAP20 CFAP206 CFAP210 CFAP263 CFAP298 CFAP298-TCP10L CFAP410 CFAP418 CFAP43 CFAP52
CFAP53 CFAP57 CFAP58 CFAP61 CFAP68 CFAP69 CFAP77 CFAP96 CFAP97 CFDP1 CFL1 CFL2 CFLAR CGGBP1 CGNL1 CGRRF1 CHAC1 CHAF1A CHAMP1 CHCHD1 CHCHD2 CHCHD3 CHCHD6 CHCHD7 CHCT1
CHD1 CHD1L CHD2 CHD4 CHD8 CHD9 CHEK1 CHEK2 CHERP CHFR CHGB CHIC2 CHID1 CHKA CHM CHMP1A CHMP1B CHMP2A CHMP2B CHMP3 CHMP4A CHMP4B CHMP4C CHMP7 CHN2
CHORDC1 CHP1 CHPF CHPT1 CHRAC1 CHRD CHRNA4 CHRNA7 CHRNB2 CHRNB4 CHST12 CHST14 CHST8 CHTF18 CHTF8 CHURC1 CHURC1-FNTB CIAO1 CIAO2B CIAO3 CIB2 CIBAR1 CIC CIDEB CILK1
CIMAP3 CIMIP2C CIMIP6 CIP2A CIPC CIRBP CIRSR CISD1 CISD2 CISD3 CISH CIT CITED2 CITED4 CIZ1 CKAP4 CKAP5 CKLF CKLF-CMTM1 CKS1B CKS2 CLASP2 CLASRP CLCC1 CLCN2
CLCN3 CLCN4 CLCN5 CLCN6 CLCN7 CLDN12 CLDN15 CLDN16 CLDN23 CLDN4 CLDN6 CLDND1 CLEC16A CLEC2D CLHC1 CLIC1 CLIC3 CLIC4 CLINT1 CLK2 CLK3 CLK4 CLN5 CLN6 CLN8
CLNS1A CLOCK CLPP CLSTN1 CLSTN3 CLTA CLTC CLTCL1 CLU CLUH CLUL1 CLYBL CMBL CMC2 CMC4 CMSS1 CMTM3 CMTM6 CMTR1 CMTR2 CNBD2 CNBP CNDP2 CNEP1R1 CNIH1
CNIH2 CNIH3 CNKSR3 CNN2 CNN3 CNNM2 CNNM4 CNOT1 CNOT10 CNOT11 CNOT12 CNOT2 CNOT4 CNOT6L CNOT9 CNP CNPPD1 CNPY2 CNPY4 CNST CNTNAP1 CNTNAP2 CNTNAP5 CNTRL COA1
COA4 COA5 COA7 COA8 COG1 COG2 COG3 COG4 COG5 COG6 COG8 COIL COL18A1 COL19A1 COL1A1 COL4A1 COL7A1 COL9A3 COLEC11 COMMD1 COMMD10 COMMD2 COMMD4 COMMD6 COMMD7
COMMD8 COMMD9 COMT COMTD1 COP1 COPA COPB1 COPE COPG1 COPRS COPS4 COPS5 COPS6 COPS7A COPS7B COPS8 COPS9 COPZ1 COPZ2 COQ10A COQ10B COQ4 COQ5 COQ6 COQ7
COQ8A COQ8B CORO1B CORO1C CORO7 CORO7-PAM16 COTL1 COX10 COX11 COX14 COX15 COX17 COX18 COX19 COX20 COX4I1 COX5A COX6A1 COX6B1 COX7A2 COX7A2L COX7C COXFA4 COXFA4L3 CPAP
CPD CPE CPEB2 CPEB3 CPEB4 CPLANE1 CPLX2 CPLX3 CPN2 CPNE3 CPNE8 CPQ CPS1 CPSF1 CPSF3 CPSF4 CPSF6 CPSF7 CPT1A CPVL CRABP2 CRAT CRBN CREB3 CREB3L4
CREB5 CREBL2 CREBRF CREBZF CREG2 CRELD1 CREM CRHR1 CRIP2 CRIP3 CRIPAK CRIPT CRISP2 CRKL CRLF3 CRLS1 CRNKL1 CROT CRTAP CRTC1 CRTC2 CRY1 CRY2 CRYBA2 CRYL1
CRYM CRYZ CRYZL1 CS CSAD CSDE1 CSE1L CSHL1 CSNK1A1 CSNK1D CSNK1E CSNK1G1 CSNK2A1 CSNK2A2 CSPP1 CSRNP2 CSRP1 CSTB CSTPP1 CTC1 CTCF CTDNEP1 CTDP1 CTDSP2 CTDSPL2
CTH CTHRC1 CTIF CTNNB1 CTNNBIP1 CTNNBL1 CTNS CTPS1 CTR9 CTSA CTSB CTSC CTSH CTTN CTTNBP2NL CTU1 CTU2 CTXN2 CUEDC2 CUL2 CUL3 CUL4A CUL5 CUL7 CUTC
CUX1 CWC22 CWC27 CWF19L2 CXCL12 CXCL16 CXCL3 CXXC5 CYB561 CYB561A3 CYB561D1 CYB561D2 CYB5B CYB5D1 CYB5D2 CYB5R1 CYB5R4 CYBA CYBRD1 CYCS CYFIP1 CYFIP2 CYGB CYLD CYP19A1
CYP26B1 CYP2D7 CYP2E1 CYP2R1 CYP3A43 CYREN CYRIB CYTH1 CYTH3 CZIB DAB1 DAB2 DAB2IP DAD1 DAG1 DAGLA DAGLB DALRD3 DAP DAP3 DAPK1 DAPK3 DAZAP1 DAZAP2 DBF4
DBI DBN1 DBNDD1 DBNL DBP DBR1 DBT DCAF11 DCAF13 DCAF15 DCAF16 DCAF17 DCAF4 DCAF5 DCAF7 DCAF8 DCAKD DCBLD2 DCK DCLRE1B DCLRE1C DCP1A DCP1B DCP2 DCPH1
DCTN1 DCTN5 DCTPP1 DCUN1D4 DCXR DDA1 DDAH2 DDB1 DDB2 DDIAS DDIT4 DDN DDR1 DDX1 DDX10 DDX17 DDX18 DDX19A DDX19B DDX23 DDX27 DDX31 DDX39B DDX41 DDX46
DDX47 DDX49 DDX5 DDX50 DDX51 DDX52 DDX55 DDX56 DDX59 DEAF1 DECR1 DEDD DEDD2 DEGS1 DEK DENND10 DENND1B DENND2A DENND2B DENND3 DENND4A DENND4C DENND5A DENND6A DENND6B
DENR DEPDC1 DEPDC1B DEPDC4 DEPDC5 DEPDC7 DEPP1 DERA DERL1 DERL2 DERPC DESI2 DET1 DEXI DFFA DGAT1 DGAT2 DGCR6L DGCR8 DGKD DGKE DGKQ DGLUCY DGUOK DHCR7
DHDDS DHFR DHODH DHRS11 DHRS12 DHRS13 DHRS2 DHRS4L2 DHRS7B DHRSX DHTKD1 DHX16 DHX30 DHX32 DHX33 DHX34 DHX35 DHX37 DHX38 DHX40 DHX8 DIABLO DIAPH1 DIAPH3 DICER1
DIDO1 DIMT1 DIP2A DIP2B DIPK2A DIS3 DISP2 DIXDC1 DKKL1 DLAT DLC1 DLD DLEU1 DLG1 DLG2 DLG3 DLG4 DLG5 DLGAP4 DLK1 DLL1 DLL3 DLST DLX2 DLX3
DLX6 DMAC2L DMAP1 DMD DMKN DMTN DMXL1 DNA2 DNAAF10 DNAAF19 DNAAF4 DNAAF5 DNAAF8 DNAH14 DNAH2 DNAH6 DNAI1 DNAI4 DNAI7 DNAJA1 DNAJA2 DNAJA3 DNAJB1 DNAJB11 DNAJB12
DNAJB2 DNAJB4 DNAJB5 DNAJB6 DNAJB9 DNAJC1 DNAJC10 DNAJC11 DNAJC16 DNAJC17 DNAJC18 DNAJC19 DNAJC2 DNAJC21 DNAJC24 DNAJC25 DNAJC25-GNG10 DNAJC28 DNAJC3 DNAJC30 DNAJC6 DNAJC7 DNAJC8 DNASE1L1 DNASE2
DNER DNLZ DNM1 DNM1L DNMT1 DNMT3A DNMT3B DNPEP DNPH1 DNTTIP1 DNTTIP2 DOCK4 DOCK6 DOCK9 DOHH DOK1 DOK6 DOLK DONSON DOP1A DOP1B DOT1L DPCD DPF1 DPF2
DPH1 DPH2 DPH5 DPH7 DPM2 DPP3 DPP8 DPP9 DPY19L1 DPY19L3 DPY19L4 DPY30 DPYSL2 DR1 DRAM1 DRAM2 DRAP1 DRC4 DRC7 DRC8 DRC9 DRG1 DRG2 DROSHA DSC2
DSCC1 DSN1 DSP DST DSTN DTD1 DTD2 DTL DTNA DTNB DTWD1 DTWD2 DTX2 DTX3L DTX4 DUS1L DUS2 DUS3L DUS4L DUSP15 DUSP16 DUSP18 DUSP19 DUSP22 DUSP28
DUSP3 DUSP4 DUSP6 DUSP7 DUSP9 DUT DVL3 DXO DYM DYNC1I2 DYNC1LI1 DYNC1LI2 DYNC2I1 DYNC2LI1 DYNLL1 DYNLRB1 DYNLT1 DYNLT2 DYNLT3 DYNLT4 DYRK1A DYRK2 DYRK3 DYRK4 DZIP1
DZIP3 E2F1 E2F3 E2F4 E2F6 E2F7 E4F1 EAF1 EAF2 EAPP EARS2 EBAG9 EBF4 EBNA1BP2 EBPL ECD ECE2 ECH1 ECHDC1 ECHDC2 ECI1 ECPAS ECSIT ECT2 EDC3
EDC4 EDEM1 EDEM2 EDEM3 EDN1 EDRF1 EEA1 EED EEF1A1 EEF1AKMT2 EEF1AKMT3 EEF1AKMT4 EEF1AKMT4-ECE2 EEF1B2 EEF1D EEF1E1 EEF1G EEF2 EEF2K EEF2KMT EEFSEC EEIG1 EEIG2 EEPD1 EFCAB13
EFCAB14 EFCAB5 EFCAB7 EFEMP2 EFHB EFHC1 EFHD1 EFHD2 EFL1 EFNA1 EFNA4 EFNB2 EFTUD2 EGLN2 EGR1 EGR2 EHBP1 EHD1 EHD2 EHD4 EHHADH EID1 EID2B EIF1AD EIF2A
EIF2AK1 EIF2AK4 EIF2B1 EIF2B2 EIF2B3 EIF2B4 EIF2B5 EIF2D EIF2S2 EIF3A EIF3B EIF3D EIF3E EIF3G EIF3H EIF3J EIF3K EIF3L EIF3M EIF4A1 EIF4A2 EIF4A3 EIF4E EIF4E2 EIF4EBP2
EIF4EBP3 EIF4ENIF1 EIF4G2 EIF4H EIF5 EIF5A2 EIPR1 ELAC1 ELAVL1 ELF2 ELK4 ELL ELL3 ELMO2 ELMO3 ELMOD2 ELMOD3 ELOA ELOB ELOF1 ELOVL1 ELOVL2 ELOVL3 ELOVL6 ELP1
ELP2 ELP3 ELP4 ELP5 EMC1 EMC2 EMC3 EMC6 EMC7 EMC8 EMC9 EMD EME1 EME2 EMG1 EMID1 EML2 EML3 EML6 EMP1 EMSY EMX1 ENC1 ENDOV ENGASE
ENKUR ENO1 ENO3 ENOPH1 ENOSF1 ENOX2 ENPP1 ENPP3 ENSA ENTPD2 ENTPD4 ENTPD8 EOGT EP300 EP400P1 EPB41 EPB41L4B EPB41L5 EPC1 EPC2 EPDR1 EPHA2 EPHB3 EPHB4 EPHX1
EPHX2 EPHX4 EPM2A EPM2AIP1 EPN1 EPOR EPRS1 EPS15 EPS8 EPS8L2 ERAL1 ERBB2 ERC1 ERC2 ERCC1 ERCC3 ERCC4 ERCC5 ERCC6 ERCC6L2 ERCC8 ERG28 ERI1 ERI2 ERICH1
ERLEC1 ERLIN1 ERLIN2 ERMAP ERMARD ERN1 ERO1B ERP29 ERP44 ERRFI1 ERV3-1 ERVK3-1 ESCO1 ESCO2 ESF1 ESPL1 ESR2 ESRP1 ESRRA ESRRB ESRRG ESS2 ESYT1 ESYT2 ESYT3
ETAA1 ETF1 ETFA ETFB ETFBKMT ETFDH ETFRF1 ETHE1 ETNK1 ETS2 ETV2 ETV4 ETV6 EVA1A EVA1B EVI5 EWSR1 EXD1 EXD2 EXD3 EXO1 EXO5 EXOC1 EXOC2 EXOC3L4
EXOC5 EXOC7 EXOC8 EXOG EXOSC1 EXOSC3 EXOSC5 EXOSC6 EXOSC8 EXOSC9 EXPH5 EXT1 EXTL1 EXTL2 EXTL3 EYA1 EZH1 EZH2 EZR F2R F8 FA2H FAABTP FAAH FAAH2
FAAP20 FAAP24 FABP1 FABP5 FADS1 FADS3 FAF1 FAF2 FAH FAHD1 FAIM FAM107B FAM110B FAM111A FAM111B FAM114A2 FAM117B FAM120A FAM120AOS FAM120B FAM131C FAM133B FAM13A FAM13B FAM13C
FAM149B1 FAM151B FAM156A FAM161A FAM162A FAM162B FAM168A FAM168B FAM169A FAM177A1 FAM185A FAM187A FAM193A FAM193B FAM20A FAM20B FAM217A FAM217B FAM219A FAM219B FAM220A FAM221B FAM222A FAM222B FAM227B
FAM228B FAM229B FAM234A FAM24B FAM3C FAM43A FAM47E FAM53A FAM53B FAM53C FAM76B FAM78A FAM81A FAM86B1 FAM86B2 FAM8A1 FAN1 FANCA FANCC FANCD2 FANCE FANCI FANCL FARP2 FARSA
FARSB FAS FASTK FASTKD1 FASTKD3 FASTKD5 FAT1 FAU FAXC FAXDC2 FBF1 FBH1 FBL FBLL1 FBLN1 FBLN7 FBXL12 FBXL13 FBXL14 FBXL15 FBXL17 FBXL18 FBXL2 FBXL5 FBXL8
FBXL9P FBXO11 FBXO15 FBXO2 FBXO21 FBXO22 FBXO24 FBXO25 FBXO28 FBXO3 FBXO30 FBXO32 FBXO34 FBXO36 FBXO38 FBXO4 FBXO41 FBXO44 FBXO45 FBXO46 FBXO48 FBXO5 FBXO6 FBXW11 FBXW2
FBXW7 FBXW8 FBXW9 FCF1 FCGRT FCHO1 FCHO2 FCHSD2 FCSK FDFT1 FDX2 FDXACB1 FDXR FEM1A FEM1B FEM1C FERMT1 FERMT2 FFAR4 FGD4 FGF18 FGF9 FGFR1 FGFR1OP2 FGFR2
FGFR3 FGFR4 FGG FGGY FH FHDC1 FHIP1A FHL2 FIBP FIG4 FIGNL1 FILIP1L FIP1L1 FIS1 FITM2 FJX1 FKBP14 FKBP15 FKBP1A FKBP4 FKBP7 FKTN FLAD1 FLCN FLOT1
FLRT3 FLVCR1 FLVCR2 FLYWCH2 FMC1 FMNL1 FMNL2 FMNL3 FMO5 FMR1 FN1 FN3K FNBP1 FNBP4 FNDC3A FNDC3B FNDC4 FNIP1 FNIP2 FOS FOSB FOSL1 FOXA3 FOXC1 FOXD3
FOXJ3 FOXK1 FOXK2 FOXM1 FOXN2 FOXN3 FOXO3 FOXO6 FOXP1 FOXP2 FOXQ1 FOXRED1 FOXRED2 FPGS FPGT FRA10AC1 FRAT1 FRAT2 FRG1 FRMD3 FRMD5 FRMD6 FRMD8 FRS2 FRYL
FSAF1 FSCN1 FSD1L FSIP1 FST FSTL3 FTCD FTCDNL1 FTL FTSJ1 FTSJ3 FUBP1 FUBP3 FUCA1 FUNDC2 FUS FUT4 FUT8 FUZ FXN FXR2 FYN FYRD1 FZD1 FZD3
FZD5 FZD6 FZD9 FZR1 G2E3 G3BP1 G3BP2 G6PC3 G6PD GAA GAB2 GABARAP GABARAPL1 GABARAPL2 GABPB1 GABRE GAD1 GADD45A GADD45B GADD45GIP1 GAK GALE GALK2 GALM GALNS
GALNT1 GALNT10 GALNT2 GALNT4 GALT GAN GANAB GAPDH GAPVD1 GAR1 GAREM1 GARRE1 GARS1 GART GAS2L3 GATA6 GATAD2A GATC GATD3B GATM GBA2 GBF1 GBX2 GCA GCAT
GCDH GCFC2 GCHFR GCLC GCN1 GCNT1 GCNT3 GDAP1 GDAP1L1 GDF15 GDF9 GDI2 GDNF GDPD1 GDPD3 GDPGP1 GEM GEMIN2 GEMIN6 GEMIN7 GEMIN8 GEN1 GET1 GET3 GET4
GFER GFI1 GFI1B GFM1 GFOD1 GFOD2 GFPT1 GFUS GGA2 GGACT GGCT GGCX GGN GGNBP2 GGPS1 GGT1 GGT7 GH1 GHDC GHITM GHRHR GIGYF2 GIN1 GINM1 GINS1
GINS2 GIPC1 GIPC2 GIPR GJC1 GJC3 GKAP1 GLCCI1 GLCE GLDC GLG1 GLI4 GLIPR1L1 GLIS3 GLMN GLOD4 GLRA1 GLRX GLRX2 GLRX3 GLS2 GLT8D1 GLT8D2 GLTP GLUD1
GLUL GLYCTK GLYR1 GMCL1 GMEB2 GMFB GMNC GMNN GMPPA GNA11 GNA13 GNAI1 GNAI2 GNAI3 GNAS GNAT2 GNB1 GNB2 GNB4 GNE GNG4 GNG5 GNG7 GNL1 GNL2
GNL3 GNPAT GNPDA1 GNPDA2 GNPNAT1 GNPTG GNS GOLGA1 GOLGA2 GOLGA3 GOLGA5 GOLGA7 GOLGA7B GOLGA8A GOLGB1 GOLIM4 GOLM2 GOLPH3 GOLPH3L GOLT1A GOLT1B GON7 GORASP2 GOSR1 GOSR2
GOT1 GOT2 GPALPP1 GPAT4 GPATCH11 GPATCH2 GPATCH3 GPATCH4 GPATCH8 GPBP1 GPBP1L1 GPC1 GPC2 GPCPD1 GPD1 GPD2 GPER1 GPHRA GPHRB GPI GPN1 GPR107 GPR108 GPR137C GPR143
GPR155 GPR158 GPR17 GPR21 GPR3 GPR35 GPR37L1 GPR6 GPR63 GPR85 GPRC5B GPS1 GPS2 GPSM2 GPX1 GPX2 GPX3 GPX4 GRAMD2B GRB14 GRB7 GREB1 GRIA2 GRIK4 GRIN1
GRIN2C GRINA GRIPAP1 GRK4 GRM1 GRM2 GRPEL1 GRPEL2 GRSF1 GRWD1 GSAP GSDMD GSDME GSE1 GSK3B GSN GSPT1 GSR GSS GSTA4 GSTCD GSTK1 GSTM4 GSTO1 GSTZ1
GSX1 GTF2A1 GTF2A2 GTF2B GTF2E1 GTF2E2 GTF2F2 GTF2H1 GTF2H2C GTF2H3 GTF2H4 GTF2IRD1 GTF3A GTF3C1 GTF3C2 GTF3C3 GTF3C4 GTF3C5 GTF3C6 GTPBP1 GTPBP10 GTPBP3 GTPBP4 GTPBP6 GTPBP8
GUCD1 GUCY1A2 GUF1 GUSB GVQW3 GXYLT1 GYG1 GYS1 GZF1 H1-0 H1-10 H1-2 H1-4 H1-5 H2AC11 H2AC21 H2AC4 H2AC7 H2AJ H2AX H2AZ1 H2AZ2 H2BC11 H2BC12 H2BC17
H2BC4 H2BC5 H3-3A H3C1 H4C1 H6PD HAAO HABP4 HACD3 HACL2 HADH HADHA HADHB HAGH HAPSTR1 HARBI1 HARS1 HARS2 HASPIN HAUS3 HAUS5 HAUS6 HAUS7 HAUS8 HAVCR1
HAX1 HBP1 HBS1L HCFC2 HCN3 HDAC2 HDAC4 HDAC5 HDDC3 HDGF HDGFL2 HDHD3 HDIP1 HDLBP HEATR1 HEATR3 HEATR6 HEBP2 HECTD1 HECTD2 HECTD4 HECW2 HEG1 HELQ HEMK1
HEMK2 HERC1 HERC3 HERPUD1 HERPUD2 HES1 HES4 HEXA HEXD HEXIM1 HEXIM2 HEY1 HFE HFM1 HGD HGS HHATL HIBADH HIBCH HIC1 HID1 HIF1AN HIGD1A HIGD2A HIGD2B
HIKESHI HILPDA HINFP HINT1 HINT2 HINT3 HIP1 HIP1R HIPK1 HIPK2 HIPK3 HIRA HIVEP1 HJURP HK2 HLA-DMA HLCS HLF HLTF HM13 HMBS HMCES HMCN1 HMG20A HMGA1
HMGA2 HMGB1 HMGB2 HMGB3 HMGCL HMGCS1 HMGN2 HMGN3 HMGN4 HMMR HMOX1 HMOX2 HNF4G HNMT HNRNPA0 HNRNPA1 HNRNPA2B1 HNRNPA3 HNRNPAB HNRNPC HNRNPD HNRNPDL HNRNPF HNRNPH1 HNRNPH3
HNRNPL HNRNPM HNRNPR HNRNPU HNRNPUL1 HNRNPUL2 HNRNPUL2-BSCL2 HOMER1 HOMER2 HOMEZ HOOK1 HOOK2 HOXA1 HOXA4 HOXB2 HOXB9 HOXC6 HOXC9 HOXD3 HP1BP3 HPCAL1 HPF1 HPN HPS1 HPS3
HPS4 HPS5 HPSE HPX HR HRAS HRH3 HRK HROB HS1BP3 HS2ST1 HS3ST2 HS3ST3A1 HS6ST1 HSBP1 HSBP1L1 HSCB HSD11B1L HSD11B2 HSD17B10 HSD17B12 HSD17B4 HSD17B6 HSD17B7 HSD17B8
HSDL2 HSF1 HSF2BP HSF4 HSP90AA1 HSP90AB1 HSP90B1 HSPA13 HSPA14 HSPA1A HSPA1B HSPA2 HSPA4 HSPA5 HSPA6 HSPA8 HSPA9 HSPB1 HSPB6 HSPB9 HSPBAP1 HSPBP1 HSPD1 HSPE1 HSPE1-MOB4
HSPG2 HSPH1 HTR5A HTRA2 HUS1 HVCN1 HYAL3 HYCC1 HYOU1 HYPK IAH1 IARS1 IARS2 IBA57 ICAM1 ICAM5 ICE1 ICE2 ID1 ID2 ID3 IDE IDH1 IDH2 IDH3A
IDH3B IDH3G IDI1 IDNK IDS IDUA IER3 IER3IP1 IER5 IER5L IFFO2 IFI6 IFNAR1 IFNGR1 IFRD1 IFRD2 IFT172 IFT20 IFT22 IFT25 IFT38 IFT52 IFT54 IFT56 IFT57
IFT70A IFT74 IFT80 IFT81 IFTAP IGF1R IGF2 IGF2BP2 IGF2R IGFALS IGFBP1 IGFBPL1 IGFL4 IGFLR1 IGHMBP2 IGLV1-51 IK IKBIP IKBKB IKBKG IKZF3 IL10RA IL10RB IL12A IL13RA1
IL17RC IL17RD IL17RE IL18R1 IL1R1 IL1RAP IL20RA IL23A IL34 IL4R IL5 IL6R IL6ST ILF3 ILK ILRUN IMMP1L IMMT IMP4 IMPA1 IMPA2 IMPDH2 INCA1 ING1 ING5
INHBE INIP INKA2 INO80B INO80B-WBP1 INO80C INO80D INPP1 INPP4A INPP5B INPP5F INPP5K INSIG2 INSR INSYN1 INTS10 INTS12 INTS13 INTS14 INTS2 INTS3 INTS4 INTS5 INTS6 INTS8
INVS IP6K1 IP6K2 IPMK IPO11 IPO13 IPO4 IPO5 IPO7 IPO8 IPO9 IPPK IQCB1 IQCC IQCE IQCH IQCK IQCN IQGAP2 IQGAP3 IQSEC1 IRAK1 IRAK4 IRF2 IRF3
IRF5 IRF6 IRF9 IRX3 ISCA2 ISCU ISG15 ISG20 ISG20L2 ISL2 ISLR2 ISM1 ISOC1 ISOC2 IST1 ITCH ITFG2 ITGA2 ITGA6 ITGA7 ITGAE ITGAV ITGB1 ITGB1BP1 ITGB3BP
ITGB4 ITGB5 ITGB8 ITIH5 ITK ITM2C ITPK1 ITPKA ITPKC ITPRID2 ITPRIPL1 ITPRIPL2 ITSN1 ITSN2 IVD IVNS1ABP IWS1 JADE1 JADE2 JADE3 JAG1 JAGN1 JAK2 JAK3 JAM3
JARID2 JAZF1 JKAMP JMJD1C JMJD4 JMJD6 JMJD8 JOSD1 JOSD2 JPT1 JPT2 JRK JRKL JSRP1 JTB JUNB JUND KANK1 KANK3 KANSL1 KANSL1L KAT14 KAT2A KAT5 KAT6A
KAT6B KAT8 KATNA1 KATNAL1 KATNAL2 KATNB1 KATNBL1 KATNIP KAZALD1 KAZN KBTBD2 KBTBD3 KBTBD4 KBTBD6 KCMF1 KCNAB2 KCNB1 KCNC1 KCNC3 KCNC4 KCNF1 KCNG3 KCNH1 KCNH6 KCNIP2
KCNIP3 KCNJ10 KCNK12 KCNK6 KCNQ2 KCNS2 KCTD13 KCTD14 KCTD15 KCTD16 KCTD17 KCTD18 KCTD2 KCTD20 KCTD21 KCTD3 KCTD5 KCTD6 KCTD9 KDELR3 KDM1A KDM2A KDM3A KDM4C KDM5B
KDM5C KDM6B KDM7A KEAP1 KGD4 KHDC4 KHDRBS1 KHDRBS3 KHK KHSRP KIAA0232 KIAA0319 KIAA0513 KIAA0586 KIAA0753 KIAA1143 KIAA1191 KIAA1328 KIAA1549 KIAA1586 KIAA1614 KIAA1958 KICS2 KIDINS220 KIF11
KIF13A KIF14 KIF15 KIF16B KIF18B KIF1B KIF1C KIF20A KIF20B KIF21A KIF22 KIF23 KIF26A KIF27 KIF2A KIF5B KIF6 KIF9 KIFAP3 KIFBP KIFC1 KIFC2 KIN KITLG KLC1
KLC4 KLF10 KLF11 KLF16 KLF2 KLF3 KLF5 KLF7 KLHDC1 KLHDC2 KLHDC3 KLHDC4 KLHL11 KLHL12 KLHL17 KLHL18 KLHL2 KLHL20 KLHL21 KLHL23 KLHL26 KLHL27 KLHL28 KLHL31 KLHL32
KLHL36 KLHL42 KLHL5 KLHL8 KLHL9 KLK11 KLK6 KLLN KLRG1 KMT2C KMT2E KMT5A KMT5B KMT5C KNL1 KNOP1 KPNA1 KPNA2 KPNA3 KPNA4 KPNA5 KPNB1 KPTN KRABD2 KRABD3
KRABD4 KRABD5 KRAS KRCC1 KRI1 KRR1 KRT18 KRT8 KRTDAP L2HGDH L3HYPDH L3MBTL1 L3MBTL2 LACC1 LACTB LACTB2 LAD1 LAMA3 LAMP1 LAMP2 LAMTOR2 LAMTOR3 LAMTOR4 LAMTOR5 LANCL1
LAP3 LARGE1 LARP1 LARP1B LARP4 LARP4B LARS1 LARS2 LAS1L LATS1 LATS2 LBHD1 LCA5L LCK LCLAT1 LCMT1 LCP1 LDAF1 LDAH LDB1 LDHA LDHD LDLR LDLRAD3 LDLRAD4
LEF1 LEFTY1 LEMD2 LEMD3 LEO1 LEPR LEPROT LETM1 LETMD1 LFNG LGALS3BP LGALS8 LGMN LGR4 LGR6 LHFPL4 LHFPL5 LHPP LHX3 LHX6 LIAS LIAT1 LIG1 LIG3 LIG4
LIMA1 LIMD1 LIME1 LIMK1 LIMK2 LIMS1 LIN37 LIN52 LIN54 LIN7A LIN7C LINS1 LIPC LIPH LIPT1 LIPT2 LLGL1 LLPH LMAN1 LMAN2 LMBR1 LMCD1 LMF2 LMLN LMNB2
LMO4 LMO7 LMTK2 LNPEP LNPK LOC645967 LONP1 LONP2 LONRF1 LONRF3 LOX LPAR5 LPAR6 LPCAT2 LPCAT4 LPGAT1 LPIN1 LRAT LRATD1 LRATD2 LRBA LRCH3 LRCH4 LRFN2 LRFN4
LRIF1 LRIG2 LRP10 LRP12 LRP2BP LRP3 LRP5L LRP6 LRPAP1 LRPPRC LRR1 LRRC1 LRRC27 LRRC28 LRRC37A3 LRRC40 LRRC41 LRRC42 LRRC45 LRRC46 LRRC47 LRRC58 LRRC59 LRRC61 LRRC63
LRRC71 LRRC8B LRRC8C LRRC8D LRRCC1 LRRD1 LRRFIP1 LRWD1 LSM1 LSM10 LSM11 LSM14B LSM2 LSM5 LSM6 LSM7 LSM8 LSR LTA4H LTAP1 LTBP1 LTBP3 LTBP4 LTBR LTN1
LTO1 LTV1 LUC7L LUC7L2 LUC7L3 LUZP1 LYAR LYL1 LYNX1 LYPD5 LYPLA1 LYPLA2 LYRM2 LYRM7 LYRM9 LYSMD3 LYSMD4 LZIC LZTFL1 LZTR1 LZTS3 M6PR MACC1 MACF1 MACIR
MACO1 MACROD2 MAD1L1 MAD2L1BP MAD2L2 MADCAM1 MAEA MAF MAF1 MAFB MAFK MAGEB1 MAGED1 MAGEF1 MAGIX MAGOH MAGOHB MAIP1 MAK MAK16 MAL2 MALRD1 MALSU1 MALT1 MAML3
MAMSTR MAN1A1 MAN1B1 MAN1C1 MAN2A1 MAN2A2 MAN2C1 MANBAL MANEAL MANSC1 MAP1LC3B MAP2K1 MAP2K2 MAP2K6 MAP2K7 MAP3K10 MAP3K11 MAP3K12 MAP3K13 MAP3K14 MAP3K2 MAP3K3 MAP3K4 MAP3K5 MAP4
MAP4K1 MAP4K4 MAP7 MAPDA MAPK1 MAPK10 MAPK11 MAPK12 MAPK13 MAPK1IP1L MAPK3 MAPK6 MAPK7 MAPK8 MAPK8IP1 MAPK8IP2 MAPK8IP3 MAPK9 MAPKAP1 MAPKAPK3 MAPKAPK5 MAPKBP1 MAPRE2 MAPT MARCHF4
MARCHF5 MARCHF6 MARCHF7 MARCHF8 MARK3 MARK4 MARS2 MARVELD2 MASP1 MASP2 MAST4 MASTL MAT1A MAT2A MAT2B MATCAP1 MATCAP2 MATK MATN4 MATR3 MAU2 MAVS MAX MAZ MBD2
MBD3 MBD3L1 MBD6 MBNL1 MBOAT7 MBP MBTD1 MBTPS1 MBTPS2 MC1R MC5R MCAT MCCC1 MCCC2 MCEE MCF2L MCFD2 MCL1 MCM10 MCM2 MCM3 MCM3AP MCM4 MCM5 MCM6
MCM7 MCM8 MCM9 MCMBP MCMDC2 MCOLN1 MCPH1 MCRIP1 MCRIP2 MCTP2 MCU MCUB MDC1 MDGA1 MDH2 MDM2 MDM4 MDN1 MDP1 MEA1 MEAF6 MEAK7 MECOM MECR MED10
MED11 MED13 MED13L MED15 MED16 MED18 MED19 MED20 MED22 MED23 MED26 MED28 MED30 MED31 MED4 MED7 MED9 MEF2A MEF2B MEF2D MEI1 MEIS1 MEIS2 MEMO1 MEPCE
MERTK MESD MEST MET METAP1D METAP2 METTL1 METTL15 METTL16 METTL17 METTL21A METTL22 METTL23 METTL26 METTL2A METTL2B METTL3 METTL4 METTL5 METTL6 METTL8 METTL9 MEX3C MEX3D MFAP3
MFAP3L MFF MFHAS1 MFN1 MFN2 MFSD1 MFSD11 MFSD2A MFSD6 MFSD8 MGA MGAT1 MGAT4A MGME1 MGRN1 MGST1 MGST3 MIA3 MIB1 MIB2 MICAL1 MICAL2 MICAL3 MICB MICOS10
MICOS10-NBL1 MICOS13 MICU1 MICU2 MICU3 MID1IP1 MIDEAS MIDN MIEF1 MIEN1 MIER1 MIER3 MIF MIGA1 MIGA2 MIIP MIMS1 MIMS2 MINDY2 MINK1 MIOS MIPEP MIS12 MIS18BP1 MISFA
MISO1 MITD1 MIX23 MKKS MKLN1 MKRN1 MKRN2 MKS1 MLEC MLF1 MLF2 MLH1 MLH3 MLKL MLLT1 MLLT10 MLNR MLST8 MLX MLXIP MLXIPL MLYCD MMAB MMADHC MMP23B
MMS19 MMUT MN1 MNAT1 MND1 MNS1 MNX1 MOAP1 MOB1A MOB3B MOB4 MOCOS MOCS1 MOCS2 MOGAT1 MOGAT3 MOK MON1A MON1B MON2 MORC3 MORN5 MOSMO MOSPD3 MPC1
MPDZ MPHOSPH10 MPHOSPH6 MPHOSPH8 MPHOSPH9 MPI MPLKIP MPND MPO MPV17 MPV17L2 MPZL2 MPZL3 MRFAP1 MRFAP1L1 MRM1 MRM2 MRM3 MRNIP MRO MROH8 MRPL1 MRPL10 MRPL12 MRPL13
MRPL14 MRPL15 MRPL16 MRPL17 MRPL18 MRPL2 MRPL20 MRPL21 MRPL24 MRPL27 MRPL3 MRPL30 MRPL32 MRPL33 MRPL35 MRPL36 MRPL38 MRPL39 MRPL4 MRPL40 MRPL43 MRPL44 MRPL45 MRPL47 MRPL48
MRPL49 MRPL51 MRPL52 MRPL55 MRPL57 MRPL58 MRPL9 MRPS10 MRPS14 MRPS15 MRPS16 MRPS18B MRPS18C MRPS2 MRPS21 MRPS22 MRPS23 MRPS25 MRPS26 MRPS27 MRPS28 MRPS30 MRPS31 MRPS33 MRPS34
MRPS35 MRPS6 MRRF MRS2 MRTFA MRTO4 MSANTD2 MSANTD3 MSH2 MSH3 MSH5 MSH6 MSI2 MSL1 MSL2 MSMO1 MSMP MST1 MST1R MSTO1 MSX1 MT1G MT1M MT2A MTA1
MTAP MTARC1 MTBP MTCH1 MTCH2 MTCP1 MTDH MTERF1 MTERF2 MTERF3 MTERF4 MTF1 MTF2 MTFMT MTFP1 MTFR1 MTG1 MTG2 MTHFD1 MTHFD1L MTHFD2 MTHFD2L MTHFR MTHFS MTHFSD
MTIF2 MTIF3 MTLN MTMR10 MTMR11 MTMR12 MTMR2 MTMR3 MTNAP1 MTO1 MTOR MTPAP MTPN MTR MTRES1 MTRF1L MTRFR MTRR MTSS2 MTTP MTX1 MTX2 MTX3 MUL1 MUS81
